microRNA: gga-miR-12281-3p
Species: Gallus gallus
Database: miRDB v6.0
Method: targets predicted by MirTarget, scored from 50 to 100; a score above 80 is most likely real

Predicted targets, score 80 to 90 (5):
- ZRANB2 (zinc finger RANBP2-type containing 2)
- DKK3 (dickkopf WNT signaling pathway inhibitor 3)
- CXCL8 (C-X-C motif chemokine ligand 8)
- DIRC2 (disrupted in renal carcinoma 2)
- ACAN (aggrecan)

Transcript models since retired from RefSeq, score 80 or more (8):
XM_001234633, XM_004938484, XM_004938485, XM_004938487, XM_004938491, XM_004938492, XM_015296321, XM_416886
